Organism: Homo sapiens
Source: Harmonizome dataset HMDB Metabolites of Enzymes
Set type: metabolite
Association: protein-metabolite associations by manual literature curation
Measurement: association by literature curation

Genes (34):
APOA1, APOA4, APOA5, APOB, APOC3, APOE, CD36, CEL, CES1, CETP, CPT1A, CPT1B, CPT2, DGAT1, DGAT2, LIPA, LIPC, LIPE, LIPF, LIPG, LPL, MGLL, MOGAT1, MOGAT2, MOGAT3,
MTTP, P4HB, PLB1, PNLIP, PNLIPRP1, PNLIPRP2, PNPLA3, PNPLA4, SLC27A1

Set: TG(18:0/20:4(5Z,8Z,11Z,14Z)/22:5(7Z,10Z,13Z,16Z,19Z))
Link: http://www.hmdb.ca/metabolites/HMDB45205
